Organism: Escherichia coli K-12 MG1655
Source: iModulonDB, dataset modulome
Method: independent component analysis of an RNA expression compendium
Expression variance explained: 0.47%

Member genes:
- tnaA (b3708): tryptophanase [Amino acid transport and metabolism]
- tnaB (b3709): tryptophan:H(+) symporter TnaB [Amino acid transport and metabolism]

iModulon: Tryptophanase iModulon
Regulator: Crp+TorR+Nac+L-tryptophan
Function: Tryptophan import and catabolism via tryptophanase; indole/pyruvate biosynthesis
Category: Amino Acid Metabolism
Overlap with the known regulon: precision 100%, recall 100%
